# PMC5056327 F1

Organism: Homo sapiens
Source: Enrichr library PFOCR Pathways 2023
Set type: genes read from a pathway figure of a published paper
Resource: https://pfocr.wikipathways.org/

Genes (10):
BAD CD19 FOXO1 IRS1 MDM2 PFKFB2 PTEN TSC1 TSC2 XIAP

Study: PMC5056327
